Organism: Homo sapiens
Source: Harmonizome dataset CCLE Cell Line Gene Mutation Profiles
Set type: cell line
Association: gene-cell line associations by mutation of gene in cell line
Measurement: gene mutation by hybrid capture sequencing

Genes (91):
- AAK1 (AP2 associated kinase 1)
- ABL1 (ABL proto-oncogene 1, non-receptor tyrosine kinase)
- ABL2 (ABL proto-oncogene 2, non-receptor tyrosine kinase)
- ACACA (acetyl-CoA carboxylase alpha)
- ACVR2B (activin A receptor type 2B)
- ADAM17 (ADAM metallopeptidase domain 17)
- ADAM18 (ADAM metallopeptidase domain 18)
- ADAM28 (ADAM metallopeptidase domain 28)
- ADAMTS20 (ADAM metallopeptidase with thrombospondin type 1 motif 20)
- ADGRB1 (adhesion G protein-coupled receptor B1)
- ADGRG4 (adhesion G protein-coupled receptor G4)
- AKAP9 (A-kinase anchoring protein 9)
- ALPK2 (alpha kinase 2)
- ASPH (aspartate beta-hydroxylase)
- BCL11B (BCL11 transcription factor B)
- BCR (BCR activator of RhoGEF and GTPase)
- CARD10 (caspase recruitment domain family member 10)
- CASP9 (caspase 9)
- CDK11B (cyclin dependent kinase 11B)
- CDK5 (cyclin dependent kinase 5)
- CEP43 (centrosomal protein 43)
- CIT (citron rho-interacting serine/threonine kinase)
- CLTCL1 (clathrin heavy chain like 1)
- COQ8A (coenzyme Q8A)
- DACH1 (dachshund family transcription factor 1)
- DST (dystonin)
- EPHA3 (EPH receptor A3)
- ETV1 (ETS variant transcription factor 1)
- FBN1 (fibrillin 1)
- FBN2 (fibrillin 2)
- FLI1 (Fli-1 proto-oncogene, ETS transcription factor)
- FN1 (fibronectin 1)
- GLI3 (GLI family zinc finger 3)
- GRB7 (growth factor receptor bound protein 7)
- GRIA3 (glutamate ionotropic receptor AMPA type subunit 3)
- GRIN2B (glutamate ionotropic receptor NMDA type subunit 2B)
- GUCY2C (guanylate cyclase 2C)
- HDAC4 (histone deacetylase 4)
- HGF (hepatocyte growth factor)
- HNF1A (HNF1 homeobox A)
- HRAS (HRas proto-oncogene, GTPase)
- HSPA1B (heat shock protein family A (Hsp70) member 1B)
- ILK (integrin linked kinase)
- JAK1 (Janus kinase 1)
- KCNH2 (potassium voltage-gated channel subfamily H member 2)
- KLK7 (kallikrein related peptidase 7)
- KMT2C (lysine methyltransferase 2C)
- LRP1B (LDL receptor related protein 1B)
- LRRK2 (leucine rich repeat kinase 2)
- MAF (MAF bZIP transcription factor)
- MAML2 (mastermind like transcriptional coactivator 2)
- MAML3 (mastermind like transcriptional coactivator 3)
- MAP3K14 (mitogen-activated protein kinase kinase kinase 14)
- MOK (MOK protein kinase)
- MYD88 (MYD88 innate immune signal transduction adaptor)
- NCAM1 (neural cell adhesion molecule 1)
- NCOA3 (nuclear receptor coactivator 3)
- NCOA4 (nuclear receptor coactivator 4)
- NEK3 (NIMA related kinase 3)
- NOTCH4 (notch receptor 4)
- NR1H2 (nuclear receptor subfamily 1 group H member 2)
- PAX3 (paired box 3)
- PDCD11 (programmed cell death 11)
- PGR (progesterone receptor)
- PKN2 (protein kinase N2)
- PRKDC (protein kinase, DNA-activated, catalytic subunit)
- PRKG1 (protein kinase cGMP-dependent 1)
- RARA (retinoic acid receptor alpha)
- RECQL4 (RecQ like helicase 4)
- ROBO1 (roundabout guidance receptor 1)
- RPS6KL1 (ribosomal protein S6 kinase like 1)
- RUNX1T1 (RUNX1 partner transcriptional co-repressor 1)
- RUNX2 (RUNX family transcription factor 2)
- SIRT1 (sirtuin 1)
- SKIL (SKI like proto-oncogene)
- SMG1 (SMG1 nonsense mediated mRNA decay associated PI3K related kinase)
- SPEN (spen family transcriptional repressor)
- STAR (steroidogenic acute regulatory protein)
- STAT1 (signal transducer and activator of transcription 1)
- STK31 (serine/threonine kinase 31)
- STK36 (serine/threonine kinase 36)
- TEC (tec protein tyrosine kinase)
- TFG (trafficking from ER to golgi regulator)
- TGFBR2 (transforming growth factor beta receptor 2)
- TMEM123 (transmembrane protein 123)
- TNRC6B (trinucleotide repeat containing adaptor 6B)
- TP53 (tumor protein p53)
- TRPM8 (transient receptor potential cation channel subfamily M member 8)
- TRPS1 (transcriptional repressor GATA binding 1)
- UBR5 (ubiquitin protein ligase E3 component n-recognin 5)
- VEGFC (vascular endothelial growth factor C)

Gene set: NCIH1915
Human non-small cell lung cancer cell line. (BRENDA Tissue and Enzyme Source Ontology, BTO_0004426)
